Organism: Homo sapiens
Source: Enrichr library Rare Diseases AutoRIF ARCHS4 Predictions
Set type: genes associated with a disease
Resource: https://amp.pharm.mssm.edu/geneshot/

Genes (200):
AADAC, ABCB4, ABCG8, ACAA1, ACOX2, ACSM5, ADH1A, ADH1C, ADH6, AFM, AGXT, AGXT2, AKR1C4, ALB, ALDH4A1, AMBP, ANAPC2, ANG, ANGPTL3, ANXA11, APOA5, APOC1, APOC2, APOC3, APOC4-APOC2,
APOH, ARAP1, ARG1, ARHGEF2, ASGR2, ASL, BCL3, BET1L, C1R, C1RL, C1S, C2, C3, C3P1, C4A, C4B, C4BPA, C6, C8A, C8B, C9, CFB, CFH, CFHR2, CFHR3,
CFHR4, CFHR5, CHPF2, CIDEB, CLASRP, CPB2, CREB3L3, CSK, CTDSP1, CYP2C8, CYP2C9, CYP2D6, CYP2E1, CYP4A11, CYP4F2, DNM2, DPYS, EML3, F11, F12, F13B, F2, F7, F9, FBRS,
FGA, FGB, FGG, FGL1, FMO5, FTCD, FURIN, G6PC1, GAK, GJB1, GLYCTK, GNAI2, GYS2, H6PD, HAO1, HAO2, HGD, HGFAC, HLA-A, HNF4A, HP, HPD, HPN, HPR, HPX,
HSD17B6, IL4R, INHBC, ISY1-RAB43, ITIH1, ITIH3, ITIH4, KHK, KHNYN, KIAA2013, KNG1, LASP1, LRP10, MAPKAPK2, MAT1A, MBL2, MGAT1, MGAT4B, MOGS, MST1, MTND4P20, MVP, MYO9B, NAGLU, NAT2,
NR1H4, NR1I2, NUCB1, OAF, OGFR, ORM1, ORM2, OTC, P4HB, PAH, PARP10, PCK1, PCK2, PHRF1, PLG, PON1, POR, PPP6R1, PROC, PRODH2, RAB35, RP4-608O15.3, RP5-966M1.6, RRBP1, SAA4,
SBNO2, SDF4, SEC16B, SELENOP, SEPHS2, SEPTIN9, SERPINA1, SERPINA4, SERPINC1, SERPIND1, SERPINF2, SERPING1, SLC22A1, SLC22A7, SLC25A47, SLC28A1, SLC2A2, SLC38A10, SLC38A3, SLC39A14, SLCO1B1, ST6GAL1, STAT6, SUN2, SYVN1,
SZRD1, TAT, TBC1D2B, TDO2, TGOLN2, TLN1, TMBIM1, TMEM127, TMEM259, TNFRSF14, TNFRSF1A, TNIP1, TRIM25, TYK2, UGT1A4, UGT2B10, UGT2B4, UGT2B7, UPF1, UROC1, VTN, WDR1, WDR81, XAB2, ZDHHC5

Set: Superior vena cava syndrome
